Organism: Homo sapiens
Source: Harmonizome dataset Pathway Commons Protein-Protein Interactions
Set type: interacting protein
Association: protein-protein associations from low-throughput or high-throughput protein-protein interaction data
Measurement: association by data aggregation

Genes (175):
CHD2, GPAA1, UBXN11, FAF1, SPECC1, RCN1, ATP5F1A, RSBN1, RAI14, PPP1R10, RLF, LYN, DSG2, GPLD1, GNAI2, RPA1, HNRNPA1, HELZ, RBM33, PBXIP1, DDX39B, RTN4RL2, WDR33, HNRNPA1L2, TSLIG3A,
DDOST, STOM, MISP, BCLAF3, INF2, CLTC, PRTN3, ACTR1A, CLK3, GNAI1, ARID5B, RRAS2, CBX1, ABCG2, ASPSCR1, UBXN1, A2M, GNB4, SVIL, GNG12, FBXO6, RCN2, TPP1, ASAH1, OGDH,
FAF2, TRIM69, PIGK, ASCC3, FAM120C, SACK1B, GNB2, CHCHD6, NCOR2, DCTN1, CHD8, CHTOP, ALPG, LYPD3, ANPEP, DHX30, ATP5F1B, GUSB, GBA1, HNRNPCL1, TMOD3, ZNF174, LATS1, FLOT2, BCLAF1,
GPRC5A, ACTB, LRPAP1, BCKDK, RREB1, STS, ZMYND11, CEP76, UBXN6, CYP19A1, LGALS1, ARL8B, ADARB2, ZNF106, ERH, GLB1, BEND3, DDX39A, RPL17, HSPA5, DDB2, UBXN7, PACSIN3, CORO1C, CTSG,
ATP6V0D1, ZNF317, SLC25A6, PKM, SPTBN1, RBAK, SACK1H, ZNF687, GNAS, SUMO1, MCAT, MEIS1, POLDIP3, ZNF592, CAPN6, RBMX, NEXN, TSR1, MPO, AZU1, FOLR1, PARP12, CKMT1A, SUMO3, NSFL1C,
ALYREF, SAMM50, HNRNPH1, APOD, DLST, RPA2, ATP6V1A, SUMO2, CPM, HNRNPU, ALDH18A1, ARID1B, UBC, ZSCAN12, ZNF768, FANCE, ZNF362, MAOA, TASOR2, C1QBP, CYP11A1, SCARB2, ATXN2, FYN, HSPD1,
CHCHD3, DCTN4, PPP1R12A, GAPDH, VDAC1, CSNK1A1L, SLC25A5, ATP6V1B2, SART1, ATXN2L, PRMT1, ZNF462, GNB1, INO80B, GNAI3, CENPV, LGALS3BP, OGT, FLOT1, RANGAP1, RPA3, CSNK1A1, PML, NUFIP2, H2BC21

Gene list: ALPP
alkaline phosphatase, placental. The protein encoded by this gene is an alkaline phosphatase, a metalloenzyme that catalyzes the hydrolysis of phosphoric acid monoesters. It belongs to a multigene family composed of four alkaline phosphatase isoenzymes. The enzyme functions as a homodimer and has a catalytic site containing one magnesium and two zinc ions, which are required for its enzymatic function. The protein is primarily expressed in placental and endometrial tissue; however, strong ectopic expression has been detected in ovarian adenocarcinoma, serous cystadenocarcinoma, and other ovarian cancer cells. [provided by RefSeq, Jan 2015] (NCBI Entrez Gene Database, 250)
Link: http://www.ncbi.nlm.nih.gov/gene/250
